Transcription factor: SMARCC1 (SWI/SNF related BAF chromatin remodeling complex subunit C1) (part 3 of 5)
Species: Homo sapiens
Database: TFLink, small- and large-scale evidence

Targets, continued:
ISCU, ISG15, ISG20, ISG20L2, ISL1, ISL2, ISLR2, ISM1, ISM2, ISOC1, ISOC2, IST1, ISY1, ISYNA1, ITCH, ITFG1, ITFG2, ITGA1, ITGA10, ITGA11, ITGA2, ITGA2B, ITGA3, ITGA4, ITGA5,
ITGA6, ITGA7, ITGA8, ITGA9, ITGAE, ITGAL, ITGAM, ITGAV, ITGAX, ITGB1, ITGB1BP1, ITGB1BP2, ITGB2, ITGB3, ITGB3BP, ITGB4, ITGB5, ITGB6, ITGB7, ITGB8, ITGBL1, ITIH1, ITIH3, ITIH4, ITK,
ITLN2, ITM2B, ITM2C, ITPA, ITPK1, ITPKA, ITPKB, ITPKC, ITPR1, ITPR2, ITPR3, ITPRID2, ITPRIP, ITPRIPL1, ITPRIPL2, ITSN1, ITSN2, IVD, IVL, IVNS1ABP, IWS1, IZUMO1, IZUMO1R, IZUMO4, JADE1,
JADE2, JADE3, JAG1, JAG2, JAGN1, JAK1, JAK2, JAK3, JAKMIP1, JAKMIP2, JAM2, JAM3, JAML, JARID2, JAZF1, JCAD, JCHAIN, JDP2, JHY, JKAMP, JMJD1C, JMJD4, JMJD6, JMJD7, JMJD8,
JMY, JOSD1, JOSD2, JPH1, JPH2, JPH3, JPH4, JPT1, JPT2, JRK, JRKL, JSRP1, JTB, JUN, JUNB, JUND, JUP, KAAG1, KALRN, KANK1, KANK2, KANK3, KANSL1, KANSL1L, KANSL2,
KANSL3, KANTR, KARS1, KAT14, KAT2A, KAT2B, KAT5, KAT6A, KAT6B, KAT7, KAT8, KATNA1, KATNAL1, KATNAL2, KATNB1, KATNBL1, KATNIP, KAZALD1, KAZN, KBTBD11, KBTBD2, KBTBD3, KBTBD4, KBTBD6, KBTBD7,
KBTBD8, KCMF1, KCNA2, KCNA3, KCNA5, KCNA6, KCNAB1, KCNAB2, KCNAB3, KCNB1, KCNB2, KCNC1, KCNC2, KCNC3, KCNC4, KCND1, KCND2, KCND3, KCNE1, KCNE3, KCNE4, KCNF1, KCNG1, KCNG3, KCNH1,
KCNH2, KCNH3, KCNH4, KCNH5, KCNH6, KCNH7, KCNH8, KCNIP1, KCNIP2, KCNIP3, KCNIP4, KCNJ10, KCNJ11, KCNJ16, KCNJ2, KCNJ4, KCNJ5, KCNJ5-AS1, KCNJ6, KCNJ8, KCNK1, KCNK10, KCNK12, KCNK13, KCNK15,
KCNK17, KCNK2, KCNK3, KCNK4, KCNK5, KCNK6, KCNK7, KCNK9, KCNMA1, KCNMB2, KCNMB4, KCNN1, KCNN2, KCNN3, KCNN4, KCNQ1, KCNQ2, KCNQ3, KCNQ4, KCNQ5, KCNS1, KCNS2, KCNS3, KCNT1, KCNT2,
KCNV1, KCP, KCTD1, KCTD10, KCTD11, KCTD12, KCTD13, KCTD14, KCTD15, KCTD16, KCTD17, KCTD18, KCTD19, KCTD2, KCTD20, KCTD21, KCTD3, KCTD4, KCTD5, KCTD6, KCTD7, KCTD8, KCTD9, KDELR1, KDELR2,
KDELR3, KDM1A, KDM1B, KDM2A, KDM2B, KDM3A, KDM3B, KDM4A, KDM4B, KDM4C, KDM4D, KDM5A, KDM5B, KDM5C, KDM5D, KDM6A, KDM6B, KDM7A, KDM8, KDSR, KEAP1, KERA, KGD4, KHDC1, KHDC4,
KHDRBS1, KHDRBS2, KHDRBS3, KHK, KHNYN, KHSRP, KIAA0040, KIAA0232, KIAA0319, KIAA0319L, KIAA0513, KIAA0586, KIAA0753, KIAA0825, KIAA0930, KIAA1143, KIAA1191, KIAA1217, KIAA1328, KIAA1549, KIAA1586, KIAA1614, KIAA1671, KIAA1755, KIAA1958,
KIAA2012, KIAA2013, KICS2, KIDINS220, KIF11, KIF12, KIF13A, KIF13B, KIF14, KIF15, KIF16B, KIF17, KIF18A, KIF18B, KIF1A, KIF1B, KIF1C, KIF20A, KIF20B, KIF21A, KIF21B, KIF22, KIF23, KIF26A, KIF26B,
KIF27, KIF2A, KIF2C, KIF3A, KIF3B, KIF3C, KIF4A, KIF5A, KIF5B, KIF5C, KIF6, KIF7, KIF9, KIFAP3, KIFBP, KIFC1, KIFC2, KIFC3, KIN, KIR3DX1, KIRREL1, KIRREL2, KIRREL3, KISS1, KISS1R,
KIT, KITLG, KIZ, KLB, KLC1, KLC2, KLC3, KLC4, KLF10, KLF11, KLF13, KLF14, KLF15, KLF16, KLF2, KLF3, KLF4, KLF5, KLF6, KLF7, KLF8, KLF9, KLHDC1, KLHDC10, KLHDC2,
KLHDC3, KLHDC4, KLHDC7A, KLHDC8A, KLHDC8B, KLHDC9, KLHL10, KLHL11, KLHL12, KLHL14, KLHL17, KLHL18, KLHL2, KLHL20, KLHL21, KLHL22, KLHL23, KLHL24, KLHL25, KLHL26, KLHL27, KLHL28, KLHL29, KLHL3, KLHL30,
KLHL32, KLHL33, KLHL35, KLHL36, KLHL38, KLHL4, KLHL40, KLHL41, KLHL42, KLHL5, KLHL6, KLHL7, KLHL8, KLHL9, KLK10, KLK13, KLK5, KLK6, KLK8, KLKB1, KLLN, KLRC1, KLRC2, KLRC4-KLRK1, KLRD1,
KLRG1, KLRK1, KMO, KMT2A, KMT2B, KMT2C, KMT2D, KMT2E, KMT5A, KMT5B, KMT5C, KNCN, KNDC1, KNG1, KNL1, KNOP1, KNSTRN, KNTC1, KPNA1, KPNA2, KPNA3, KPNA4, KPNA5, KPNA6, KPNA7,
KPNB1, KPTN, KRABD2, KRABD3, KRABD4, KRABD5, KRAS, KRCC1, KREMEN1, KREMEN2, KRI1, KRIT1, KRR1, KRT10, KRT10-AS1, KRT12, KRT13, KRT15, KRT16, KRT17, KRT18, KRT19, KRT222, KRT23, KRT24,
KRT27, KRT39, KRT4, KRT40, KRT5, KRT6A, KRT6B, KRT7, KRT75, KRT77, KRT8, KRT80, KRT81, KRT86, KRT9, KRTAP1-5, KRTAP10-4, KRTAP10-5, KRTAP2-3, KRTAP2-4, KRTAP20-4, KRTAP29-1, KRTAP3-1, KRTAP4-2, KRTAP4-6,
KRTAP4-8, KRTAP4-9, KRTAP5-11, KRTAP5-2, KRTAP5-5, KRTCAP2, KRTDAP, KSR1, KSR2, KTI12, KTN1, KXD1, KY, KYAT1, KYAT3, KYNU, L1CAM, L2HGDH, L3HYPDH, L3MBTL1, L3MBTL2, L3MBTL3, L3MBTL4, LACC1, LACTB,
LACTB2, LACTBL1, LAD1, LAG3, LAIR1, LAMA1, LAMA2, LAMA3, LAMA4, LAMA5, LAMB1, LAMB2, LAMB3, LAMB4, LAMC1, LAMC2, LAMC3, LAMP1, LAMP2, LAMP3, LAMTOR1, LAMTOR2, LAMTOR3, LAMTOR4, LAMTOR5,
LANCL1, LANCL2, LAP3, LAPTM4A, LAPTM4B, LAPTM5, LARGE1, LARGE2, LARP1, LARP1B, LARP4, LARP4B, LARP6, LARP7, LARS1, LARS2, LAS1L, LASP1, LAT, LAT2, LATS1, LATS2, LAX1, LAYN, LBH,
LBHD1, LBHD2, LBP, LBR, LBX1, LBX2, LCA5, LCA5L, LCAT, LCE1E, LCE3A, LCK, LCLAT1, LCMT1, LCMT2, LCN12, LCN15, LCN2, LCN8, LCNL1, LCOR, LCORL, LCP1, LCP2, LCTL,
LDAF1, LDAH, LDB1, LDB2, LDB3, LDHA, LDHB, LDHD, LDLR, LDLRAD1, LDLRAD3, LDLRAD4, LDLRAP1, LDOC1, LEAP2, LECT2, LEF1, LEFTY1, LEKR1, LEMD1, LEMD2, LEMD3, LENEP, LENG1, LENG8,
LEO1, LEPR, LEPROT, LEPROTL1, LETM1, LETM2, LETMD1, LFNG, LGALS1, LGALS12, LGALS2, LGALS3, LGALS3BP, LGALS8, LGALS9, LGALS9C, LGALSL, LGI1, LGI2, LGI3, LGI4, LGMN, LGR4, LGR5, LGR6,
LGSN, LHB, LHCGR, LHFPL2, LHFPL4, LHFPL5, LHFPL6, LHFPL7, LHPP, LHX1, LHX2, LHX3, LHX4, LHX6, LIAS, LIAT1, LIF, LIFR, LIG1, LIG3, LIG4, LILRA1, LILRA2, LILRA4, LILRA5,
LILRB1, LILRB2, LILRB3, LILRB4, LIMA1, LIMCH1, LIMD1, LIMD2, LIMK1, LIMK2, LIMS1, LIMS2, LIN28A, LIN28B, LIN37, LIN52, LIN54, LIN7A, LIN7B, LIN7C, LIN9, LINC02693, LINC02694, LINC02898, LINC02914,
LINC02961, LINC03040, LINC03042, LINGO1, LINS1, LIPA, LIPC, LIPE, LIPH, LIPM, LIPT1, LIPT2, LITAF, LITAFD, LIX1, LIX1L, LLGL1, LLGL2, LLPH, LMAN1, LMAN1L, LMAN2, LMAN2L, LMBR1, LMBR1L,
LMBRD1, LMBRD2, LMCD1, LMF1, LMF2, LMLN, LMNA, LMNB1, LMNB2, LMNTD1, LMNTD2, LMO1, LMO2, LMO4, LMO7, LMO7DN, LMOD1, LMTK1, LMTK2, LMTK3, LMX1B, LNP1, LNPEP, LNPK, LNX1,
LNX2, LOC100505841, LOC102723971, LOC102724159, LOC112694756, LOC400499, LOC402624, LOC441493, LOC645967, LOC730098, LONP1, LONP2, LONRF1, LONRF3, LOX, LOXHD1, LOXL1, LOXL2, LOXL3, LOXL4, LPAR1, LPAR2, LPAR3, LPAR5, LPAR6,
LPCAT1, LPCAT2, LPCAT3, LPCAT4, LPGAT1, LPIN1, LPIN2, LPIN3, LPP, LPXN, LRAT, LRATD1, LRATD2, LRBA, LRCH1, LRCH2, LRCH3, LRCH4, LRCOL1, LRFN2, LRFN3, LRFN4, LRFN5, LRG1, LRGUK,
LRIF1, LRIG1, LRIG2, LRIG3, LRIT1, LRMDA, LRP1, LRP10, LRP11, LRP12, LRP1B, LRP2, LRP2BP, LRP3, LRP4, LRP5, LRP5L, LRP6, LRP8, LRPAP1, LRPPRC, LRR1, LRRC1, LRRC14, LRRC14B,
LRRC15, LRRC17, LRRC2, LRRC20, LRRC23, LRRC24, LRRC25, LRRC26, LRRC27, LRRC28, LRRC32, LRRC34, LRRC36, LRRC37A3, LRRC37B, LRRC4, LRRC40, LRRC41, LRRC42, LRRC45, LRRC46, LRRC47, LRRC49, LRRC4B, LRRC4C,
LRRC52, LRRC53, LRRC56, LRRC57, LRRC58, LRRC59, LRRC61, LRRC63, LRRC69, LRRC7, LRRC70, LRRC71, LRRC74B, LRRC75A, LRRC75B, LRRC8A, LRRC8B, LRRC8C, LRRC8D, LRRC8E, LRRC9, LRRCC1, LRRD1, LRRFIP1, LRRFIP2,
LRRIQ1, LRRIQ3, LRRK1, LRRK2, LRRN2, LRRN3, LRRN4, LRRTM3, LRSAM1, LRTM1, LRTM2, LRTOMT, LRWD1, LSAMP, LSG1, LSM1, LSM10, LSM11, LSM12, LSM14A, LSM14B, LSM2, LSM3, LSM4, LSM5,
LSM6, LSM7, LSM8, LSMEM1, LSP1, LSR, LSS, LST1, LTA4H, LTAP1, LTB4R, LTB4R2, LTBP1, LTBP2, LTBP3, LTBP4, LTBR, LTC4S, LTK, LTN1, LTO1, LTV1, LUC7L, LUC7L2, LUC7L3,
LUM, LURAP1, LURAP1L, LUZP1, LUZP2, LVRN, LXN, LY6D, LY6E, LY6G5C, LY6H, LY6K, LY75, LY86, LY9, LY96, LYAR, LYL1, LYN, LYNX1, LYPD1, LYPD3, LYPD5, LYPD6, LYPD6B,
LYPLA1, LYPLA2, LYPLAL1, LYRM1, LYRM2, LYRM4, LYRM7, LYRM9, LYSET, LYSMD1, LYSMD2, LYSMD3, LYSMD4, LYST, LYZ, LYZL6, LZIC, LZTFL1, LZTR1, LZTS1, LZTS2, LZTS3, M1AP, M6PR, MAB21L1,
MAB21L2, MAB21L3, MAB21L4, MACC1, MACF1, MACIR, MACO1, MACROD1, MACROD2, MACROH2A1, MACROH2A2, MAD1L1, MAD2L1, MAD2L1BP, MAD2L2, MADCAM1, MADD, MAEA, MAEL, MAF, MAF1, MAFA, MAFB, MAFF, MAFG,
MAFK, MAGEA4, MAGEB16, MAGEC3, MAGED1, MAGED2, MAGEE1, MAGEF1, MAGEH1, MAGEL2, MAGI1, MAGI2, MAGI3, MAGIX, MAGOH, MAGOHB, MAGT1, MAIP1, MAJIN, MAK, MAK16, MAL2, MALL, MALRD1, MALSU1,
MALT1, MAML1, MAML2, MAML3, MAMLD1, MAMSTR, MAN1A1, MAN1A2, MAN1B1, MAN1C1, MAN2A1, MAN2A2, MAN2B1, MAN2B2, MAN2C1, MANBA, MANBAL, MANEA, MANEAL, MANF, MANSC1, MAOA, MAP1A, MAP1B, MAP1LC3A,
MAP1LC3B, MAP1LC3B2, MAP1LC3C, MAP1S, MAP2, MAP2K1, MAP2K2, MAP2K3, MAP2K4, MAP2K5, MAP2K6, MAP2K7, MAP3K1, MAP3K10, MAP3K11, MAP3K12, MAP3K13, MAP3K14, MAP3K15, MAP3K19, MAP3K2, MAP3K20, MAP3K21, MAP3K3, MAP3K4,
MAP3K5, MAP3K6, MAP3K7, MAP3K7CL, MAP3K8, MAP3K9, MAP4, MAP4K1, MAP4K2, MAP4K3, MAP4K4, MAP4K5, MAP6, MAP6D1, MAP7, MAP7D1, MAP7D2, MAP7D3, MAP9, MAPDA, MAPK1, MAPK10, MAPK11, MAPK12, MAPK13,
MAPK14, MAPK15, MAPK1IP1L, MAPK3, MAPK4, MAPK6, MAPK7, MAPK8, MAPK8IP1, MAPK8IP2, MAPK8IP3, MAPK9, MAPKAP1, MAPKAPK2, MAPKAPK3, MAPKAPK5, MAPKBP1, MAPRE1, MAPRE2, MAPRE3, MAPT, MARCHF1, MARCHF10, MARCHF2, MARCHF3,
MARCHF4, MARCHF5, MARCHF6, MARCHF7, MARCHF8, MARCHF9, MARCKS, MARCKSL1, MARF1, MARK1, MARK2, MARK3, MARK4, MARS1, MARS2, MARVELD1, MARVELD2, MARVELD3, MASP1, MASP2, MAST1, MAST2, MAST3, MAST4, MASTL,
MAT1A, MAT2A, MAT2B, MATCAP1, MATCAP2, MATK, MATN1, MATN2, MATN3, MATR3, MAU2, MAVS, MAX, MAZ, MB, MB21D2, MBD1, MBD2, MBD3, MBD3L1, MBD4, MBD5, MBD6, MBIP, MBL2,
MBLAC1, MBLAC2, MBNL1, MBNL2, MBNL3, MBOAT1, MBOAT2, MBOAT4, MBOAT7, MBP, MBTD1, MBTPS1, MBTPS2, MC1R, MC3R, MC5R, MCAM, MCAT, MCC, MCCC1, MCCC2, MCEE, MCF2, MCF2L, MCF2L2,
MCFD2, MCHR1, MCIDAS, MCL1, MCM10, MCM2, MCM3, MCM3AP, MCM4, MCM5, MCM6, MCM7, MCM8, MCM9, MCMBP, MCMDC2, MCOLN1, MCOLN2, MCOLN3, MCPH1, MCRIP1, MCRIP2, MCRS1, MCTP1, MCTP2,
MCTS1, MCU, MCUB, MCUR1, MDC1, MDFI, MDFIC, MDGA1, MDH1, MDH1B, MDH2, MDK, MDM2, MDM4, MDN1, MDP1, MDS2, ME1, ME2, ME3, MEA1, MEAF6, MEAK7, MECOM, MECP2,
MECR, MED1, MED10, MED11, MED12, MED12L, MED13, MED13L, MED14, MED15, MED16, MED17, MED18, MED19, MED20, MED21, MED22, MED23, MED24, MED25, MED26, MED27, MED28, MED29, MED30,
MED31, MED4, MED6, MED7, MED8, MED9, MEF2A, MEF2B, MEF2C, MEF2D, MEFV, MEGF10, MEGF11, MEGF6, MEGF8, MEGF9, MEI1, MEIG1, MEIKIN, MEIOB, MEIOC, MEIS1, MEIS2, MEIS3, MELK,
MELTF, MEMO1, MEN1, MEOX1, MEOX2, MEPCE, MERTK, MESD, MESP1, MESP2, MEST, MET, METAP1, METAP1D, METAP2, METRN, METRNL, METTL1, METTL13, METTL14, METTL15, METTL16, METTL17, METTL18, METTL21A,
METTL22, METTL23, METTL24, METTL25, METTL25B, METTL26, METTL27, METTL2A, METTL2B, METTL3, METTL4, METTL5, METTL6, METTL8, METTL9, MEX3A, MEX3B, MEX3C, MEX3D, MFAP1, MFAP2, MFAP3, MFAP3L, MFAP4, MFAP5,
MFF, MFGE8, MFHAS1, MFN1, MFN2, MFNG, MFSD1, MFSD11, MFSD12, MFSD2A, MFSD2B, MFSD6, MFSD8, MGA, MGAM2, MGARP, MGAT1, MGAT2, MGAT3, MGAT4A, MGAT4B, MGAT5, MGAT5B, MGLL, MGME1,
MGMT, MGP, MGRN1, MGST1, MGST2, MGST3, MIA2, MIA3, MIB1, MIB2, MICAL1, MICAL2, MICAL3, MICALL1, MICALL2, MICB, MICOS10, MICOS10-NBL1, MICOS13, MICU1, MICU2, MICU3, MID1, MID1IP1, MID2,
MIDEAS, MIDN, MIEF1, MIEF2, MIEN1, MIER1, MIER2, MIER3, MIF, MIF4GD, MIGA1, MIGA2, MIIP, MILR1, MIMS1, MIMS2, MINAR1, MINAR2, MINDY1, MINDY2, MINDY3, MINDY4, MINK1, MINPP1, MIOS,
MIOX, MIP, MIPEP, MIPOL1, MIR1915HG, MIR9-1HG, MIS12, MIS18A, MIS18BP1, MISFA, MISO1, MISP, MISP3, MITD1, MITF, MIX23, MIXL1, MKI67, MKKS, MKLN1, MKNK1, MKNK2, MKRN1, MKRN2, MKRN3,
MKS1, MKX, MLANA, MLEC, MLF1, MLF2, MLH1, MLH3, MLIP, MLKL, MLLT1, MLLT10, MLLT3, MLLT6, MLNR, MLPH, MLST8, MLX, MLXIP, MLXIPL, MLYCD, MMAB, MMACHC, MMADHC, MMD,
MME, MMGT1, MMP10, MMP11, MMP12, MMP13, MMP14, MMP15, MMP16, MMP17, MMP19, MMP2, MMP24, MMP24OS, MMP25, MMP26, MMP28, MMP3, MMP7, MMP9, MMRN1, MMRN2, MMS19, MMS22L, MMUT,
MN1, MNAT1, MND1, MNDA, MNMIP1, MNS1, MNT, MNX1, MOAP1, MOB1A, MOB1B, MOB3A, MOB3B, MOB3C, MOB4, MOCOS, MOCS1, MOCS2, MOCS3, MOG, MOGAT1, MOGAT2, MOGAT3, MOGS, MOK,
MON1A, MON1B, MON2, MORC2, MORC3, MORC4, MORF4L1, MORF4L2, MORN1, MORN2, MORN3, MORN4, MORN5, MOSMO, MOSPD1, MOSPD2, MOSPD3, MOV10, MOV10L1, MOXD1, MPC1, MPC2, MPDU1, MPDZ, MPG,
MPHOSPH10, MPHOSPH6, MPHOSPH8, MPHOSPH9, MPI, MPIG6B, MPLKIP, MPND, MPO, MPP1, MPP2, MPP3, MPP4, MPP7, MPPE1, MPRIP, MPST, MPV17, MPV17L, MPV17L2, MPZ, MPZL1, MPZL2, MPZL3, MR1,
MRAP2, MRAS, MRC2, MRE11, MREG, MRFAP1, MRFAP1L1, MRGBP, MRGPRF, MRI1, MRM1, MRM2, MRM3, MRNIP, MRO, MROH1, MROH5, MROH6, MROH7, MROH8, MRPL1, MRPL10, MRPL11, MRPL12, MRPL13,
MRPL14, MRPL15, MRPL16, MRPL17, MRPL18, MRPL19, MRPL2, MRPL20, MRPL21, MRPL22, MRPL24, MRPL27, MRPL28, MRPL3, MRPL30, MRPL32, MRPL33, MRPL34, MRPL35, MRPL36, MRPL37, MRPL38, MRPL39, MRPL4, MRPL40,
MRPL41, MRPL42, MRPL43, MRPL44, MRPL45, MRPL46, MRPL47, MRPL48, MRPL49, MRPL50, MRPL51, MRPL52, MRPL53, MRPL54, MRPL55, MRPL57, MRPL58, MRPL9, MRPS10, MRPS11, MRPS12, MRPS14, MRPS15, MRPS16, MRPS17,
MRPS18A, MRPS18B, MRPS18C, MRPS2, MRPS21, MRPS22, MRPS23, MRPS24, MRPS25, MRPS26, MRPS27, MRPS28, MRPS30, MRPS31, MRPS33, MRPS34, MRPS35, MRPS5, MRPS6, MRPS7, MRPS9, MRRF, MRS2, MRTFA, MRTFB,
MRTO4, MS4A14, MS4A15, MS4A3, MS4A4A, MS4A4E, MS4A6A, MS4A6E, MS4A7, MSANTD2, MSANTD3, MSANTD4, MSC, MSGN1, MSH2, MSH3, MSH5, MSH6, MSI1, MSI2, MSL1, MSL2, MSL3, MSLN, MSLNL,
MSMO1, MSMP, MSN, MSR1, MSRA, MSRB1, MSRB2, MSRB3, MSS51, MST1, MST1R, MSTO1, MSX1, MSX2, MT-ATP6, MT-ATP8, MT-CO1, MT-CO2, MT-CO3, MT-ND1, MT-ND2, MT-ND3, MT-ND4, MT-ND4L, MT-ND5,
MT-ND6, MT1A, MT1E, MT1F, MT1X, MT2A, MTA1, MTA2, MTA3, MTAP, MTARC1, MTARC2, MTBP, MTCH1, MTCH2, MTCL1, MTCL2, MTCL3, MTCP1, MTDH, MTERF1, MTERF2, MTERF3, MTERF4, MTF1,
MTF2, MTFMT, MTFP1, MTFR1, MTFR1L, MTFR2, MTG1, MTG2, MTHFD1, MTHFD1L, MTHFD2, MTHFD2L, MTHFR, MTHFS, MTHFSD, MTIF2, MTIF3, MTLN, MTM1, MTMR1, MTMR10, MTMR11, MTMR12, MTMR14, MTMR2,
MTMR3, MTMR4, MTMR6, MTMR7, MTMR8, MTMR9, MTNAP1, MTNR1A, MTO1, MTOR, MTPAP, MTPN, MTR, MTRES1, MTREX, MTRF1, MTRF1L, MTRFR, MTRR, MTSS1, MTSS2, MTTP, MTURN, MTUS1, MTUS2,
MTX1, MTX2, MTX3, MUC1, MUC12, MUC13, MUC19, MUC2, MUC4, MUC6, MUCL1, MUL1, MUS81, MUTYH, MVB12A, MVB12B, MVD, MVK, MVP, MX1, MX2, MXD1, MXD3, MXD4, MXI1,
MXRA5, MXRA7, MXRA8, MYADM, MYB, MYBBP1A, MYBL1, MYBL2, MYBPC1, MYBPC2, MYBPH, MYBPHL, MYC, MYCBP, MYCBP2, MYCBPAP, MYCL, MYCN, MYD88, MYDGF, MYEF2, MYEOV, MYG1, MYH10, MYH11,
MYH14, MYH15, MYH7, MYH7B, MYH9, MYL1, MYL11, MYL12A, MYL12B, MYL2, MYL3, MYL4, MYL5, MYL6, MYL6B, MYL9, MYLIP, MYLK, MYLK3, MYMK, MYNN, MYO10, MYO15A, MYO15B, MYO18A,
MYO18B, MYO19, MYO1A, MYO1B, MYO1C, MYO1D, MYO1E, MYO1F, MYO1G, MYO3A, MYO3B, MYO5A, MYO5B, MYO6, MYO7A, MYO9A, MYO9B, MYOC, MYOCD, MYOF, MYOM1, MYOM2, MYOM3, MYORG, MYOZ1,
MYOZ2, MYOZ3, MYPN, MYPOP, MYRF, MYRFL, MYRIP, MYSM1, MYT1, MYT1L, MYZAP, MZB1, MZF1, MZT1, MZT2A, MZT2B, N4BP1, N4BP2, N4BP2L1, N4BP2L2, N4BP3, NAA10, NAA15, NAA16, NAA20,
NAA25, NAA30, NAA35, NAA38, NAA40, NAA50, NAA60, NAA80, NAAA, NAALADL2, NAB1, NAB2, NABP1, NABP2, NACA, NACAD, NACC1, NACC2, NADK, NADK2, NADSYN1, NAE1, NAF1, NAGA, NAGK,
NAGLU, NAGPA, NAGS, NAIF1, NAIP, NALCN, NALF1, NALF2, NAMPT, NANOS1, NANOS2, NANOS3, NANP, NANS, NAP1L1, NAP1L2, NAP1L3, NAP1L4, NAPA, NAPB, NAPEPLD, NAPG, NAPRT, NARF, NARS1,
NARS2, NASP, NAT1, NAT10, NAT14, NAT16, NAT2, NAT8, NAT9, NATD1, NAV1, NAV2, NAV3, NAXD, NAXE, NBAS, NBDY, NBEA, NBEAL1, NBEAL2, NBL1, NBN, NBPF1, NBPF11, NBPF12,
NBPF14, NBPF15, NBPF19, NBPF26, NBPF3, NBPF9, NBR1, NCALD, NCAM1, NCAM2, NCAPD2, NCAPD3, NCAPG, NCAPG2, NCAPH, NCAPH2, NCBP1, NCBP2, NCBP2AS2, NCBP2L, NCBP3, NCCRP1, NCDN, NCEH1, NCF2,
NCF4, NCK1, NCK2, NCKAP1, NCKAP1L, NCKAP5, NCKAP5L, NCKIPSD, NCLN, NCMAP, NCOA1, NCOA2, NCOA3, NCOA4, NCOA5, NCOA6, NCOA7, NCOR1, NCOR2, NCR3LG1, NCS1, NCSTN, NDC1, NDC80, NDE1,
NDEL1, NDFIP1, NDFIP2, NDNF, NDOR1, NDRG1, NDRG2, NDRG3, NDRG4, NDST1, NDST2, NDST3, NDST4, NDUFA1, NDUFA10, NDUFA11, NDUFA12, NDUFA13, NDUFA2, NDUFA3, NDUFA5, NDUFA6, NDUFA7, NDUFA8, NDUFA9,
NDUFAB1, NDUFAF1, NDUFAF2, NDUFAF3, NDUFAF4, NDUFAF5, NDUFAF6, NDUFAF7, NDUFAF8, NDUFB1, NDUFB10, NDUFB11, NDUFB2, NDUFB3, NDUFB4, NDUFB5, NDUFB6, NDUFB7, NDUFB8, NDUFB9, NDUFC1, NDUFC2, NDUFC2-KCTD14, NDUFS1, NDUFS2,
NDUFS3, NDUFS4, NDUFS5, NDUFS6, NDUFS7, NDUFS8, NDUFV1, NDUFV2, NDUFV3, NEB, NEBL, NECAB2, NECAB3, NECAP1, NECAP2, NECTIN1, NECTIN2, NECTIN3, NEDD1, NEDD4, NEDD4L, NEDD8, NEDD8-MDP1, NEDD9, NEFH,
NEFL, NEFM, NEGR1, NEIL1, NEIL2, NEIL3, NEK1, NEK10, NEK11, NEK2, NEK3, NEK4, NEK5, NEK6, NEK7, NEK8, NEK9, NELFA, NELFB, NELFCD, NELFE, NELL1, NELL2, NEMF, NEMP1,
NEMP2, NENF, NEO1, NES, NET1, NETO2, NEU1, NEU3, NEU4, NEURL1, NEURL1B, NEURL2, NEURL3, NEURL4, NEUROD2, NEUROD4, NEUROG2, NEUROG3, NEXN, NF1, NF2, NFAM1, NFASC, NFAT5, NFATC1,
NFATC2, NFATC2IP, NFATC3, NFATC4, NFE2, NFE2L1, NFE2L2, NFE2L3, NFIA, NFIB, NFIC, NFIL3, NFIX, NFKB1, NFKB2, NFKBIA, NFKBIB, NFKBID, NFKBIE, NFKBIL1, NFKBIZ, NFRKB, NFS1, NFU1, NFX1,
NFXL1, NFYA, NFYB, NFYC, NGDN, NGEF, NGFR, NGLY1, NGRN, NHEJ1, NHERF1, NHERF2, NHLRC1, NHLRC2, NHLRC3, NHLRC4, NHP2, NHS, NHSL1, NHSL2, NHSL3, NIBAN1, NIBAN2, NIBAN3, NICN1,
NICOL1, NID1, NID2, NIF3L1, NIFK, NIM1K, NIN, NINJ1, NINJ2, NINL, NIP7, NIPA1, NIPA2, NIPAL1, NIPAL2, NIPAL3, NIPAL4, NIPBL, NIPSNAP1, NIPSNAP2, NIPSNAP3A, NISCH, NIT1, NIT2, NKAIN1,
NKAIN2, NKAIN4, NKAP, NKAPD1, NKD1, NKD2, NKG7, NKIRAS1, NKIRAS2, NKPD1, NKRF, NKTR, NKX1-1, NKX2-1, NKX2-2, NKX2-5, NKX3-1, NKX3-2, NKX6-1, NKX6-2, NKX6-3, NLE1, NLGN1, NLGN2, NLGN4X,
NLK, NLN, NLRC4, NLRC5, NLRP1, NLRP10, NLRP12, NLRP14, NLRP2, NLRP3, NLRP4, NLRP6, NLRP7, NLRX1, NMB, NMBR, NMD3, NME1, NME2, NME3, NME4, NME5, NME6, NME7, NME9,
NMI, NMNAT1, NMNAT2, NMNAT3, NMRAL1, NMRK1, NMRK2, NMT1, NMT2, NMU, NMUR1, NNMT, NNT, NOA1, NOAZFP, NOB1, NOC2L, NOC3L, NOC4L, NOCT, NOD1, NOD2, NODAL, NOG, NOL10,
NOL11, NOL12, NOL3, NOL4, NOL4L, NOL6, NOL7, NOL8, NOL9, NOLC1, NOM1, NOMO1, NOMO2, NOMO3, NONO, NOP10, NOP14, NOP16, NOP2, NOP53, NOP56, NOP58, NOP9, NOPCHAP1, NOS1AP,
NOS2, NOS3, NOSIP, NOSTRIN, NOTCH1, NOTCH2, NOTCH2NLA, NOTCH3, NOTCH4, NOTUM, NOVA1, NOVA2, NOX1, NOX3, NOX4, NOX5, NOXA1, NOXO1, NPAS1, NPAS2, NPAS3, NPAT, NPBWR2, NPC1, NPC1L1,
NPC2, NPDC1, NPEPL1, NPEPPS, NPFF, NPFFR2, NPHP1, NPHP3, NPHP4, NPHS1, NPIPB2, NPIPB8, NPL, NPLOC4, NPM1, NPM2, NPM3, NPNT, NPPB, NPPC, NPR1, NPR2, NPR3, NPRL2, NPRL3,
NPTN, NPTX1, NPTX2, NPTXR, NPW, NPY1R, NQO1, NQO2, NR0B1, NR0B2, NR1D1, NR1D2, NR1H2, NR1H3, NR1H4, NR1I2, NR1I3, NR2C1, NR2C2, NR2C2AP, NR2E1, NR2E3, NR2F1, NR2F2, NR2F6,
NR3C1, NR3C2, NR4A1, NR4A2, NR4A3, NR5A1, NR5A2, NR6A1, NRARP, NRAS, NRBF2, NRBP1, NRBP2, NRCAM, NRDC, NRDE2, NREP, NRF1, NRG1, NRG2, NRG4, NRGN, NRIP1, NRIP3, NRL,
NRM, NRN1, NRN1L, NRP1, NRP2, NRSN2, NRTN, NRXN1, NRXN2, NRXN3, NSA2, NSD1, NSD2, NSD3, NSDHL, NSFL1C, NSG1, NSG2, NSL1, NSMAF, NSMCE1, NSMCE2, NSMCE3, NSMCE4A, NSMF,
NSRP1, NSUN2, NSUN3, NSUN4, NSUN5, NSUN6, NSUN7, NT5C, NT5C2, NT5C3A, NT5C3B, NT5DC1, NT5DC2, NT5DC3, NT5DC4, NT5E, NT5M, NTAN1, NTAQ1, NTF4, NTHL1, NTM, NTMT1, NTN1, NTN4,
NTNG1, NTNG2, NTPCR, NTRK1, NTRK2, NTRK3, NTS, NTSR1, NUAK1, NUAK2, NUB1, NUBP1, NUBP2, NUBPL, NUCB1, NUCB2, NUCKS1, NUCLEOLIN, NUDC, NUDCD1, NUDCD2, NUDCD3, NUDT1, NUDT10, NUDT11,
NUDT12, NUDT13, NUDT14, NUDT15, NUDT16, NUDT16L1, NUDT17, NUDT18, NUDT19, NUDT2, NUDT21, NUDT22, NUDT3, NUDT4, NUDT4B, NUDT5, NUDT6, NUDT7, NUDT8, NUDT9, NUF2, NUFIP1, NUFIP2, NUGGC, NUMA1,
NUMB, NUMBL, NUP107, NUP133, NUP153, NUP155, NUP160, NUP188, NUP205, NUP210, NUP210L, NUP214, NUP35, NUP37, NUP42, NUP43, NUP50, NUP54, NUP58, NUP62, NUP62CL, NUP85, NUP88, NUP93, NUP98,
NUPR1, NUS1, NUSAP1, NUTF2, NUTM1, NVL, NWD1, NXF1, NXN, NXNL2, NXPE2, NXPE3, NXPH1, NXPH2, NXPH3, NXPH4, NXT1, NXT2, NYAP1, NYAP2, NYNRIN, NYX, OAF, OARD1, OAS1,
OAS2, OAS3, OASL, OAT, OAZ1, OAZ2, OAZ3, OBI1, OBSCN-AS1, OBSL1, OCA2, OCC1, OCEL1, OCIAD1, OCIAD2, OCLN, OCRL, OCSTAMP, ODAD1, ODAD3, ODAD4, ODAPH, ODC1, ODF2, ODF2L,
ODF4, ODR4, OFCC1, OFD1, OGA, OGDH, OGDHL, OGFOD1, OGFOD2, OGFOD3, OGFR, OGFRL1, OGG1, OGN, OGT, OIP5, OLA1, OLAH, OLFM1, OLFM2, OLFM3, OLFML1, OLFML2A, OLFML2B, OLFML3,
OLIG1, OLIG2, OLR1, OMA1, OMD, OMG, ONECUT1, ONECUT2, ONECUT3, OOEP, OPA1, OPA3, OPHN1, OPLAH, OPN3, OPN4, OPN5, OPRK1, OPRL1, OPRM1, OPTN, OR10J3, OR13C2, OR14J1, OR1F1,
OR2B3, OR2F2, OR2G6, OR2L3, OR2M2, OR2T10, OR2Y1, OR4C12, OR4D10, OR4D6, OR4F15, OR4K2, OR4X2, OR51B5, OR51G1, OR52L1, OR52N4, OR5D3, OR5P2, OR6C6, OR6C70, OR6P1, OR7A17, OR7A5, OR7C1,
OR8K3, OR8S1, ORAI1, ORAI2, ORAI3, ORC1, ORC2, ORC3, ORC4, ORC5, ORC6, ORM1, ORMDL1, ORMDL2, ORMDL3, OS9, OSBP, OSBP2, OSBPL10, OSBPL11, OSBPL1A, OSBPL2, OSBPL3, OSBPL5, OSBPL6,
OSBPL7, OSBPL8, OSBPL9, OSCAR, OSCP1, OSER1, OSGEP, OSGEPL1, OSGIN1, OSGIN2, OSM, OSMR, OSR1, OSR2, OST4, OSTC, OSTF1, OSTM1, OTOA, OTOGL, OTOP2, OTUB1, OTUB2, OTUD1, OTUD3,
OTUD4, OTUD5, OTUD6B, OTUD7A, OTUD7B, OTULIN, OTULINL, OTX1, OTX2, OVCA2, OVGP1, OVOL1, OVOL2, OXA1L, OXCT1, OXLD1, OXNAD1, OXR1, OXSM, OXSR1, OXTR, P2RX1, P2RX2, P2RX4, P2RX5,
P2RX6, P2RY1, P2RY10, P2RY11, P2RY12, P2RY13, P2RY14, P2RY2, P2RY6, P2RY8, P3H1, P3H2, P3H3, P3H4, P4HA1, P4HA2, P4HA3, P4HB, P4HTM, PA2G4, PAAF1, PAAT, PABIR1, PABIR2, PABIR3,
PABPC1, PABPC1L, PABPC4, PABPC4L, PABPC5, PABPN1, PABPN1L, PACC1, PACRG, PACRGL, PACS1, PACS2, PACSIN1, PACSIN2, PACSIN3, PADI1, PADI2, PADI4, PAF1, PAFAH1B1, PAFAH1B2, PAFAH1B3, PAFAH2, PAG1, PAGR1,
PAH, PAICS, PAIP1, PAIP2, PAIP2B, PAK1, PAK1IP1, PAK2, PAK3, PAK4, PAK5, PAK6, PALB2, PALD1, PALLD, PALM, PALM2AKAP2, PALM3, PALMD, PALS1, PALS2, PAM, PAM16, PAMR1, PAN2,
PAN3, PANK1, PANK2, PANK3, PANK4, PANO1, PANX1, PANX2, PAOX, PAPLN, PAPOLA, PAPOLG, PAPPA, PAPSS1, PAPSS2, PAQR3, PAQR4, PAQR5, PAQR6, PAQR7, PAQR8, PAQR9, PARD3, PARD3B, PARD6A,
PARD6B, PARD6G, PARG, PARK7, PARL, PARM1, PARN, PARP1, PARP10, PARP11, PARP12, PARP14, PARP15, PARP16, PARP2, PARP3, PARP4, PARP6, PARP8, PARP9, PARPBP, PARS2, PARVA, PARVB, PARVG,
PASK, PATJ, PATL1, PATL2, PATZ1, PAWR, PAX1, PAX2, PAX3, PAX6, PAX8, PAX9, PAXBP1, PAXIP1, PAXX, PBDC1, PBK, PBLD, PBRM1, PBX1, PBX2, PBX3, PBX4, PBXIP1, PC,
PCARE, PCBD1, PCBD2, PCBP1, PCBP2, PCBP3, PCBP4, PCCA, PCCB, PCDH1, PCDH10, PCDH12, PCDH17, PCDH18, PCDH19, PCDH20, PCDH7, PCDH9, PCDHA1, PCDHA10, PCDHA12, PCDHA13, PCDHA2, PCDHA3, PCDHA4,
PCDHA5, PCDHA6, PCDHA7, PCDHA8, PCDHA9, PCDHAC1, PCDHAC2, PCDHB10, PCDHB11, PCDHB13, PCDHB14, PCDHB16, PCDHB2, PCDHB3, PCDHB4, PCDHB5, PCDHB6, PCDHB7, PCDHB8, PCDHB9, PCDHGA10, PCDHGA11, PCDHGA12, PCDHGA4, PCDHGA6,
PCDHGA7, PCDHGB1, PCDHGB2, PCDHGB7, PCDHGC3, PCED1A, PCED1B, PCF11, PCGF1, PCGF2, PCGF3, PCGF5, PCGF6, PCID2, PCIF1, PCK2, PCLAF, PCLO, PCM1, PCMT1, PCMTD1, PCMTD2, PCNA, PCNP, PCNT,
PCNX1, PCNX2, PCNX3, PCNX4, PCOLCE, PCOLCE2, PCSK1, PCSK1N, PCSK2, PCSK4, PCSK5, PCSK6, PCSK7, PCSK9, PCTP, PCYOX1, PCYOX1L, PCYT1A, PCYT1B, PCYT2, PDAP1, PDCD1, PDCD10, PDCD11, PDCD1LG2,
PDCD2, PDCD2L, PDCD4, PDCD5, PDCD6, PDCD6IP, PDCD7, PDCL, PDCL3, PDE10A, PDE11A, PDE12, PDE1A, PDE1B, PDE2A, PDE3A, PDE3B, PDE4A, PDE4B, PDE4C, PDE4D, PDE4DIP, PDE5A, PDE6B, PDE6D,
PDE7A, PDE7B, PDE8A, PDE8B, PDE9A, PDF, PDGFA, PDGFB, PDGFC, PDGFD, PDGFRA, PDGFRB, PDHA1, PDHB, PDHX, PDIA2, PDIA3, PDIA4, PDIA5, PDIA6, PDIK1L, PDK1, PDK2, PDK3, PDK4,
PDLIM1, PDLIM2, PDLIM3, PDLIM4, PDLIM5, PDLIM7, PDP1, PDP2, PDPK1, PDPR, PDRG1, PDS5A, PDS5B, PDSS1, PDSS2, PDXDC1, PDXK, PDXP, PDZD11, PDZD2, PDZD4, PDZD7, PDZD8, PDZD9, PDZK1,
PDZK1IP1, PDZRN3, PEA15, PEAK1, PEAK3, PEAR1, PEBP1, PEBP4, PECAM1, PECR, PEDS1, PEDS1-UBE2V1, PEF1, PEG10, PEG3, PELI1, PELI2, PELI3, PELO, PELP1, PEMT, PEPD, PER1, PER2, PER3,
PERM1, PERP, PES1, PET100, PET117, PEX1, PEX10, PEX11A, PEX11B, PEX11G, PEX12, PEX13, PEX14, PEX16, PEX19, PEX2, PEX26, PEX3, PEX39, PEX5, PEX5L, PEX6, PEX7, PFAS, PFDN1,
PFDN2, PFDN4, PFDN5, PFDN6, PFKFB2, PFKFB3, PFKFB4, PFKL, PFKM, PFKP, PFN1, PFN2, PFN4, PGAM1, PGAM5, PGAP1, PGAP2, PGAP3, PGAP4, PGAP6, PGBD1, PGBD2, PGBD3, PGBD4, PGBD5,
PGC, PGCKA1, PGD, PGF, PGGHG, PGGT1B, PGK1, PGLS, PGLYRP2, PGLYRP4, PGM1, PGM2, PGM2L1, PGM3, PGM5, PGP, PGPEP1, PGRMC1, PGRMC2, PGS1, PHACTR1, PHACTR2, PHACTR3, PHACTR4, PHAF1,
PHAX, PHB1, PHB2, PHC1, PHC2, PHC3, PHETA1, PHEX, PHF1, PHF10, PHF11, PHF12, PHF13, PHF14, PHF19, PHF2, PHF20, PHF20L1, PHF21A, PHF21B, PHF23, PHF24, PHF3, PHF5A, PHF6
